# positive regulation of retrograde protein transport, ER to cytosol (GO:1904154)

Organism: Homo sapiens
Source: miEAA, GO Annotations indirect mature

microRNAs (56):
hsa-miR-548aw, hsa-miR-548aj-5p, hsa-miR-4330, hsa-miR-367-3p, hsa-miR-4261, hsa-miR-548g-5p, hsa-miR-3922-5p, hsa-miR-371b-5p, hsa-miR-888-5p, hsa-miR-616-5p, hsa-miR-4514, hsa-miR-4763-3p, hsa-miR-25-3p, hsa-miR-100-5p, hsa-miR-363-3p, hsa-miR-92a-3p, hsa-miR-96-5p, hsa-miR-549a-3p, hsa-miR-6893-5p, hsa-miR-10b-3p, hsa-miR-6811-5p, hsa-miR-3613-3p, hsa-miR-6885-3p, hsa-miR-19b-1-5p, hsa-miR-125b-5p,
hsa-miR-346, hsa-miR-2052, hsa-miR-19b-2-5p, hsa-miR-32-5p, hsa-miR-4786-3p, hsa-miR-940, hsa-miR-1468-3p, hsa-miR-6858-3p, hsa-miR-4660, hsa-miR-19a-5p, hsa-miR-1207-5p, hsa-miR-6808-5p, hsa-miR-6715a-3p, hsa-miR-491-3p, hsa-miR-92b-3p, hsa-miR-5692a, hsa-miR-373-5p, hsa-miR-204-5p, hsa-miR-5047, hsa-miR-6511b-5p, hsa-miR-671-5p, hsa-miR-29a-3p, hsa-miR-548x-5p, hsa-miR-335-5p, hsa-miR-581,
hsa-miR-1205, hsa-miR-548c-3p, hsa-miR-548f-5p, hsa-miR-1301-3p, hsa-miR-4692, hsa-miR-4793-3p
